trx (trithorax)
Drosophila melanogaster, ChIP-Atlas target genes

Method: ChIP-seq peaks within 1 kb of the transcription start site, averaged over public experiments; at most 1,000 genes are listed

Genes ranked by mean peak score (1000):
Rala sgll CG2993 Tlk ap ORY Atpalpha caup cnc lbe unc-5 CG10357 srp grn Gp150 lab nub dco otp ftz-f1 inv Plp Ptx1 vg cad
gro Esyt2 CG8635 gsb Gdap2 PRL-1 opa CG46309 InR Su(z)2 mthl14 E(bx) Rubicon neur CG42724 CG10286 mam SpdS Calr Ptpmeg2 mab-21 Vsx2 nej nrv2 bab2
L Dfd CG42324 CG32267 CG14971 Sox21b DCP2 Der-1 Gdh omd flfl mod(mdg4) CG13896 Vha68-2 Vsx1 Dr Snx27 D19B CG43293 Pino RpL7-like JhI-21 CG34164 Pak Not1
Nt5c mtd pnr Pvf1 Sf3a1 Irc Cpsf160 Asx CG2991 NAT1 CG32486 MCU z boi ems sesB osa Reg-2 CG7029 abd-A FBXO11 CG43658 eyg dbo CG14657
CG1764 bun CG8306 CG10139 mrj mtSSB smg CG5087 Svil Edg84A toy unc-4 pico SNF4Agamma fs(1)h grp wg CG17834 Hers Abd-B CrebB mys for ro T48
SoxN CG1640 ss prage hts CalpA Su(H) CIAPIN1 Sirt2 CG4360 NFAT crp Rcc1 kug Dlg5 CG4970 RanBPM PAN3 Pep Meltrin mrt Vha55 Snx3 Top2 Arc2
CG5510 Nup205 trh exex Sfmbt CG5439 CG43925 kibra msps CG10026 Mob2 sp3 dome Ubqn RhoGAPp190 P58IPK PGRP-LF RpS30 NSD BOD1 Obp99b Psc Ythdc1 CG12010 emc
dock CG3862 Acyp2 Sar1 woc Adf1 oc CG2224 CDase THADA Wdr62 E5 CG7326 Dora CG8155 Arf6 Cortactin AnxB9 scny PolA2 CG31064 rho-6 CG30122 stl CycB
Akt alien Try29F CG18661 Poxm Rho1 CG4612 Brca2 SMC1 Hsp68 ck Dpit47 noc Sec24CD Lac PDZ-GEF Hcf alph Diap1 gpp TER94 CG9175 en lolal raskol
CG8414 udd Cul4 CG11050 c(3)G TppII ND-MWFE CG10600 ush tey CG7914 CG14194 CG10565 wapl CG1622 CG12163 aux CG31516 CG9304 CG12768 jvl ast S Mhcl dikar
Usp1 a6 Scm Dh44 CG11030 Cftr pkaap CG6833 Hnf4 htk bel pod1 Doc2 sr CG31041 Mbs Top1 slgA CG30389 ScpX CG17597 Pcyt1 cnn Golgin97 Pax
CG13085 Alp12 sima shot skd CG31637 CG5292 homer Liprin-alpha egl yem Ctl2 sktl zip sra Bin1 wcy Src64B HDAC1 Pcif1 wdb XRCC1 CG3309 Rab35 Pdi
Mekk1 p CG8036 trio bark lbl squ Pdk1 D1 Echs1 vvl VhaPPA1-1 dac Ppa ctrip nuf wts CG7881 Pomp Nf-YB CG10462 Tpr2 Mdh1 Cnot4 Rgk1
fy emb U4-U6-60K Rpt6 CG7564 fwe nero CG1910 Ant2 Sirt4 CG4119 Optix psq CG8128 msk Arp3 mRpL42 PIG-N r2d2 Herp mnb mdy Syt14 CG9795 pan
CG13192 eIF1A Vps39 vib Syx16 HERC2 ssp3 bcd nxf4 Hacl H15 jagn nanos CG11779 CG3548 ATPsynF Hmbs CG2211 Sin3A Caf1-105 CG11777 EndoGI CG3638 stck CG12391
Vha16-1 sax Nop17l klar Socs36E CG17681 uzip CG2691 Df31 CheA56a stx ras ced-6 ari-2 mago Tmtc3 CG30103 Roc2 Buffy CG6966 milt rumi ref(2)P Usp12-46 Usp7
CG32264 dod Lim1 tej IntS8 sw hyx CG5674 rib pasi2 Aduk CLIP-190 CG9801 Nasp CG32313 slim dlp Ttd14 RecQ5 sina ena Atxn7 Imp fru Sur-8
Lam Hel25E galectin Neurl4 nsl1 zfh2 CG7798 Cont CG17065 Rpn1 pnt CG7920 tok Hsp110 CG13630 alpha-Man-Ib Pdhb ema FAM21 CG11180 Rab26 Pc CG13096 IKKepsilon CG31678
Zdhhc8 BCL7-like Nf1 Pde11 CG6791 rtv Dlic btd Zip99C CG34133 Vps16A TrpRS CG11737 Rrp40 Eno ttk eRF1 CG4949 CG32772 Vha44 Nelf-A Hmgs CG3337 CG2924 Mef2
xit Trx2 Nf-YC Ubr1 MED7 Cap-H2 fra PhKgamma Ccdc85 drpr Ube3a CG7600 Taf12 RabGGTa sgg Spn88Eb Mau2 CG10418 Fign CG8837 heph Abl CG13692 CG11885 CG14322
Polr2H RN-tre CG11247 brm RhoBTB Ide Arl1 CG9986 inc Adar Smug Pbp49 Pabp2 CG42516 Sin1 CG17385 Gug CG6983 sstn GlyRS Capr CG4502 oaf Slh Rcd2
Rtf1 Hipk Dbp73D U2A Polr2F CG2003 CG42788 Fnta Rtnl1 ome Rtc1 CG32625 CG46306 CG13004 CG7166 Alg11 mid ND-B14.5A grh CG8788 CG5390 CG4968 CG44286 Cdk2 CG3358
brat roq Tpst CG46311 blp CG5478 CG14795 Cypl prg Agpat2 MED14 Hr3 CG46321 Obp28a EDTP Pka-R2 CG12128 Sbf RpS28a Mgat2 Axn 14-3-3zeta bs robo1 Spn
MEP-1 caps CG8405 vimar CG30156 CG17002 Zmynd8 Yod1 CG15213 Raf RpL6 PolA1 CG5555 myd tow eIF2Balpha Vps13B tay RpS21 SCAP C3G hppy RhoGAP19D CG1812 Ttc1
grau Lar CG9346 sba Cep97 cpo timeout CG34308 Bicra CG4766 conv Sps1 CG31106 Saysd1 Exn CG6325 CG10628 Dus3 unpg CycA Cdep CG9776 CG14645 lace Ogdh
ZnT63C RpL41 NaCP60E CG34376 CG34288 ash2 Hph CG18476 ps Rbfox1 beag barc Aef1 Ada Tim10 Ppcdc CG42497 CG42496 crol ClC-c CG5235 eIF3b Patronin HDAC4 Rme-8
CG31683 CG18858 Jupiter Dci Cubn2 CG14130 CG2246 lectin-22C Su(dx) chic RpL18A MESR4 M6 Glg1 CG13689 Noa36 Hrb98DE Cdc23 Mtmr6 oxt CG13807 CG15073 cpb P5CDh2 CG34148
Sgt1 Rab3-GAP Zaf1 CG14711 CG4610 CG1628 Oda Lnk CG2794 uncNacbeta CG6845 CG14968 stwl pic CG7966 CG3919 Flo2 CG32590 Map205 lds CG10445 Karybeta3 CG1146 CheB93a CG31141
Doc3 Pif1 CG31776 Drgx Trc8 Uba1 Rif1 mirr dlt alpha-Spec Cdc37 spz CG3407 mip120 pain Scr RtGEF La Rab10 CG17068 Nup75 MED9 CG42518 dmpd CG5916
Mic26-27 Pfrx eIF2gamma Su(var)3-9 Set CG6299 CG31687 CG7945 CG33986 AGO2 spir CG31937 alpha-Man-IIb CG6293 PMCA hoip Tfb1 ScsbetaA Tak1 yps ssp2 Nxf3 Meics Ptp10D Paip2
mor Pten Hel89B CG9467 CG8526 loaf Sln S2P CG43190 alc Glyp svp grsm Spc25 Regnase-1 Mapmodulin CG2519 Kdm3 CG8176 sel magu Vrp1 IKKbeta CG5013 Rab21
Coa7 msl-3 BBS1 Socs16D CkIIalpha-i1 CG2875 AstA-R1 aurB Stam Nipsnap ball His2Av Rad51D CG8046 eIF3f1 UbcE2M Dhps Fmr1 CG9030 cmet cana Taf7 EMC1 Mms19 Kat60
CG7115 CG14903 Naa30A CG11409 Vps29 Tfb4 slp1 nan side-VII Pnn asp HUWE1 Galphaq CG45086 Sumo bsf Ntf-2r Hira atl RfC3 Cep135 CG9135 spin CG13306 OstDelta
CG14488 Mrp4 nopo Myd88 CG5726 CG31122 Vps45 CG9393 Polr1E Lk CG34039 CG4853 step KP78b KP78a CG5885 CG4598 CG4627 AQP amrt CG5902 CG13603 CG9205 mld Eip63E
usp hpo CG4313 CG15120 Actn CycT CG43736 Phm Pask krimp CG34310 Tdg Pur-alpha Doa nmo Pop4 CG4686 CG4572 Asator orion Trf2 UQCR-14 twi wal CG13197
betaTub60D Pkn Pka-R1 CG3618 tun RpS19a Rok Doc1 TP53INP CG15099 CG15098 CG7408 CanA-14F su(sable) pdm3 shtd CG6294 phtf Ctr9 Nt5a chif beg Tsp97E Toll-7 Npc2b
gem CG46319 Vti1b Vha100-2 Tpc1 Spn88Ea Nct CG7006 Usp15-31 CSN3 CG11456 dlg1 eIF4G1 Srp54k Gen Drat Cdk4 CG8617 Usp10 Cka Dmtn fmt CG7376 Nup50 CG15743
Asap ph-p Past1 cv Mct1 CG14053 Amph Gga Syx17 Sirt7 CG9902 CG43693 pins yin CG2930 Chsy rhea Ilk Trmt112 P5CDh1 Ssdp CG7985 CycH VhaSFD CG11596
Piezo Acbp1 inaE nolo mthl2 TM9SF3 CG7879 Tmep Lrch Fkbp12 CG4455 Hyls1 tin wfs1 alphaTub84D Rtnl2 Nup133 mRpL4 eff CG4440 CG7800 ND-30 CG15812 CG15708 coro
Vps35 Mtr3 Trpml CG42638 Larp4B Mnt CG33679 Creld CG12499 ND-15 CG30020 Alg9 Ntan1 Or9a Neb-cGP Lis-1 Rlip hang AnxB11 CG7126 Dap160 mmy fwd Cisd2 Brd8
